Organism: Gallus gallus
Source: Gene Ontology annotations
Aspect: molecular function
Evidence codes: IEA electronic annotation

Genes annotated directly (1):
- AOX1: enables, IEA

GO term: aryl-aldehyde oxidase activity
Catalysis of the reaction: an aromatic aldehyde + O2 + H2O = an aromatic carboxylate + H2O2 + H+.
Identifier: GO:0018488
Parent terms: is a aldehyde oxidase activity
